Organism: Drosophila melanogaster
Source: Alliance of Genome Resources disease annotations
Evidence codes: IEA electronic annotation

Associated genes (1):
- CG12531 (uncharacterized protein): implicated via orthology, IEA based on SLC7A14 (Hsa)

Disease: retinitis pigmentosa 68
A retinitis pigmentosa that has material basis in mutation in the SLC7A14 gene on chromosome 3q26.
Identifier: DOID:0110374
Synonyms: RP68; SLC7A14-RELATED CONDITION
Parent terms: is a autosomal recessive disease; is a retinitis pigmentosa
